glycosylceramidase activity
Homo sapiens, Gene Ontology annotations

Catalysis of the reaction: glycosyl-N-acylsphingosine + H2O = a sugar + N-acylsphingosine.

Identifier: GO:0017042
Parent terms: is a hydrolase activity, hydrolyzing O-glycosyl compounds
Child terms with annotated genes: galactosylceramidase activity (5); glucosylceramidase activity (4)
Aspect: molecular function
Evidence codes: IBA biological aspect of ancestor; IDA direct assay

Genes annotated directly (1):
- GBA3 (glucosylceramidase beta 3 (gene/pseudogene)): enables, IDA PMID:17595169; IBA

Further genes annotated to more specific terms (4):
GBA1, GBA2, GALC, LCT
